Set: Human rhinovirus B97 3D
Species: Homo sapiens
Database: Enrichr library Virus-Host PPI P-HIPSTer 2020
Set type: human proteins that interact, or are predicted to interact, with a virus or viral protein
Resource: http://phipster.org/

Genes (27):
ACTN1, ALB, APP, BAG3, BRCA1, CAND1, CD8A, CDK2, CTNNB1, CUL1, CUL3, EGFR, ESR1, GRB2, HBM, HSPA4, NPM1, PLS3, POU2F1, SKP1, STAT3, SUMO2, TAP2, TP53, UBC,
VCP, YWHAQ
